Organism: Homo sapiens
Source: Enrichr library CCLE Proteomics 2020
Set type: proteins with high abundance in a cell line or tissue by mass spectrometry
Resource: https://portals.broadinstitute.org/ccle

Genes (368):
SRP19 GFER TBC1D12 SCPEP1 PDHX HSPA9 SEC63 GMEB2 RTN4IP1 CRIM1 CFAP45 SRP54 KTN1 ZNF564 SLC16A7 TIAM2 NUDT18 CDH6 CFB STIMATE-MUSTN1 SCAMP4 TMEM161B SELENOK USP30 CD59
UQCRH MUC4 FAM171B NDUFAF1 RNF121 XPR1 INPP5K ALG12 CRYBG3 CA1 VTCN1 CROT SLC25A11 STX5 PTPRD TRPM6 PCNX1 TTC21A FNDC3B ZNF724 ADGRL3 ERAP2 TMT1A RAB1B IL1R1
SLC12A4 SRD5A3 ZNF888 RPS6KB2 PTGS2 SUSD6 SPG11 SPTBN2 FICD LMBRD2 VPS50 RAD51 YWHAE CASP1 ZNF606 PDIA3 MYO1B EMC10 MEA1 UNC45B CDKN2B RPL23A CACHD1 C1D CAPRIN1
RMDN3 HSPA5 TMED9 PIK3IP1 AMZ2 VPS52 SPCS1 THRA MGST2 SRSF6 ABCG1 CTSH DMGDH NIPA1 GLIPR1 LRATD1 IRF1 KLHL18 SLC25A4 CHORDC1 ALOX5AP SIRT5 RBL2 UGT1A6 PAPOLG
KLHDC7B TMEM168 FOCAD KRT3 PPP1R12B AJUBA PMEPA1 DENND3 MFAP2 SRBD1 CEP57 ERAP1 MTFP1 FBXO3 THEM6 RPS15 MT-ND5 LY6K BTBD1 SYNPO RPS20 MCOLN3 SIPA1 GREM1 ATG4D
VGLL1 HBEGF LMTK3 GALNT7 SLC2A10 C12orf43 SHMT2 DLL1 LCN2 GALNT1 SEC11A ARFIP1 SLC49A4 SCYL1 TOMM34 KMO PURA EHBP1L1 STRA6 EEF1G DNAH3 RAB6A ZNHIT2 WASH6P FHOD3
CGRRF1 SLC6A8 DGLUCY VPS13A PRDM11 NAT10 NGFR KMT5B EIF5B LIMK2 SLITRK6 DNAJC30 TCEAL2 FAF2 DHRS9 DEPDC1B ALG2 DCUN1D5 CLCA4 DDX4 EME1 HOXA10 POLR2F SLC7A5 G3BP1
IL1RAP TLCD3A SYBU SORBS2 TTLL5 FZD1 PTX3 RAB6C PTGES3 TNFSF10 SLC15A2 TLL1 EWSR1 ANOS1 MIX23 JAG1 ZNF213 RAPGEF4 SLC8A1 ASCC2 DHRS4L1 RGS12 SEMA3C MTHFR TIMM10
STK24 ALDH3A1 DNTT FAM110C L1RE1 MAP3K9 PGAP2 MMP10 TLR3 PDCD10 SH3TC1 BPGM SPNS1 USP46 SLC1A3 JDP2 RMDN2 PFDN4 SLCO2A1 ANGPTL3 JRKL C9orf72 FRYL CFAP58 TRAPPC14
SLC7A11 PLA2G12B TRAM1 FASTK ADGRF5 TMED1 FHAD1 ETFRF1 NFKBIA PEX13 CAT SFT2D3 NDUFV2 SLC45A4 SEL1L LETMD1 RNFT1 BTBD2 MYO1C LAMP3 MYO3B TIMM29 CACNA1A SYVN1 UGGT1
ZNF121 COMT UNC93B1 ZNF600 PRKAR1B ACP2 CLSTN2 ARFRP1 ERP44 TACC1 TIMM9 RANBP3 FANCE RAB38 KCNH7 EBAG9 KCNH1 NTN1 CDC42EP3 GPAM FST PIGK RHBDD1 CRK XAF1
RPS7 DLD MITD1 PTCD3 SPX CST6 SPAG1 PEX19 CCDC127 DYNC1LI2 SLC35B2 TIMM10B PCK2 HSCB SNAP91 UST DUSP22 EIF3J ANO8 ANAPC2 VPS53 LMAN1 B3GNT2 TIMM21 CACNA2D1
PI3 SASH3 AQP3 SAMD9L IFRD1 GOLGA7 JAG2 P4HB ARVCF VWA8 ELK4 PCDH7 MESD OS9 SMIM13 SLC52A2 HERC6 IFI44L GRTP1 CYP4X1 H2AC4 PI4KAP2 CORO2A IGHMBP2 HS6ST1
ERN1 LYPD1 SLC4A4 LACTB2 TMEM126A TMCO1 ARHGAP22 RPL36AL MBNL2 ATP5PB ERLEC1 TRIM16 GALNT2 ZNF594 ARHGAP30 TFE3 CSF1 SPCS2 UBE2J1 TM9SF1 SRP72 G3BP2 IGF2BP3 AMMECR1 APIP
SRP68 RDH16 NLRP10 TRIM44 ZDHHC7 PLK4 TRIM35 MTIF2 GIMAP2 KIAA2013 COL22A1 HOXD8 TMEM223 PHLDA3 RIMS1 PSMB6 CCDC120 RAB1C

Gene set: DETROIT562 UPPER AERODIGESTIVE TRACT TenPx16
